# Viral_Wang04_114genes

Organism: Homo sapiens
Source: GeneSigDB
Tissue: Viral
Study organism: Human
Platform: affy_U133A
Source paper: PMID 15220918, TableS1b1

Supplementary Table 1b. 114 genes differentially expressedn between LEC (lymphatic endothelial cells) and BEC (blood vascular endothelial cells) (q<=0.2) (LEC / BEC fingerprint)

Genes (102):
- ACTB (actin beta)
- ADGRL2 (adhesion G protein-coupled receptor L2)
- ANAPC5 (anaphase promoting complex subunit 5)
- ANXA3 (annexin A3)
- APBA2 (amyloid beta precursor protein binding family A member 2)
- APLP2 (amyloid beta precursor like protein 2)
- BABAM2 (BRISC and BRCA1 A complex member 2)
- BNC1 (basonuclin zinc finger protein 1)
- BTN3A2 (butyrophilin subfamily 3 member A2)
- C1orf54 (chromosome 1 open reading frame 54)
- CCNO (cyclin O)
- CDH2 (cadherin 2)
- CDK14 (cyclin dependent kinase 14)
- CDY1 (chromodomain Y-linked 1)
- CFLAR (CASP8 and FADD like apoptosis regulator)
- CKAP4 (cytoskeleton associated protein 4)
- CLDN11 (claudin 11)
- CTDSPL (CTD small phosphatase like)
- CTNNBIP1 (catenin beta interacting protein 1)
- CTNND1 (catenin delta 1)
- CXCL1 (C-X-C motif chemokine ligand 1)
- DACH1 (dachshund family transcription factor 1)
- DBNDD2 (dysbindin domain containing 2)
- DDIT4 (DNA damage inducible transcript 4)
- DESI1 (desumoylating isopeptidase 1)
- DKK1 (dickkopf Wnt signaling pathway inhibitor 1)
- DLGAP4 (DLG associated protein 4)
- DPYSL3 (dihydropyrimidinase like 3)
- DZIP1 (DAZ interacting zinc finger protein 1)
- ENTPD1 (ectonucleoside triphosphate diphosphohydrolase 1)
- FADS3 (fatty acid desaturase 3)
- FLOT1 (flotillin 1)
- FOXF1 (forkhead box F1)
- GGA1 (golgi associated, gamma adaptin ear containing, ARF binding protein 1)
- GIMAP5 (GTPase, IMAP family member 5)
- GULP1 (GULP PTB domain containing engulfment adaptor 1)
- H1-10 (H1.10 linker histone)
- HEBP1 (heme binding protein 1)
- ICMT (isoprenylcysteine carboxyl methyltransferase)
- ICOSLG (inducible T cell costimulator ligand)
- IFI27 (interferon alpha inducible protein 27)
- IGF2BP3 (insulin like growth factor 2 mRNA binding protein 3)
- IL32 (interleukin 32)
- IL6 (interleukin 6)
- INPP5D (inositol polyphosphate-5-phosphatase D)
- ISG15 (ISG15 ubiquitin like modifier)
- KITLG (KIT ligand)
- KLHL3 (kelch like family member 3)
- LPIN1 (lipin 1)
- MEOX2 (mesenchyme homeobox 2)
- MICOS10P1 (MICOS10 pseudogene 1)
- MKS1 (MKS transition zone complex subunit 1)
- MMP10 (matrix metallopeptidase 10)
- MRC1 (mannose receptor C-type 1)
- MYO5A (myosin VA)
- NOTCH2 (notch receptor 2)
- NOTCH4 (notch receptor 4)
- NR5A2 (nuclear receptor subfamily 5 group A member 2)
- NRCAM (neuronal cell adhesion molecule)
- PALLD (palladin, cytoskeletal associated protein)
- PDE2A (phosphodiesterase 2A)
- PDPN (podoplanin)
- PILRB (paired immunoglobin like type 2 receptor beta)
- PLA2G4A (phospholipase A2 group IVA)
- PNMA2 (PNMA family member 2)
- PODXL (podocalyxin like)
- PTPRE (protein tyrosine phosphatase receptor type E)
- RAB31 (RAB31, member RAS oncogene family)
- RACK1 (receptor for activated C kinase 1)
- RBPMS (RNA binding protein, mRNA processing factor)
- SELE (selectin E)
- SEMA3E (semaphorin 3E)
- SEPTIN6 (septin 6)
- SERTAD2 (SERTA domain containing 2)
- SFRP1 (secreted frizzled related protein 1)
- SIRPA (signal regulatory protein alpha)
- SLC1A1 (solute carrier family 1 member 1)
- SLC3A2 (solute carrier family 3 member 2)
- SLC7A11 (solute carrier family 7 member 11)
- SLC7A7 (solute carrier family 7 member 7)
- SMYD2 (SET and MYND domain containing 2)
- SORD (sorbitol dehydrogenase)
- STAT6 (signal transducer and activator of transcription 6)
- SULT1B1 (sulfotransferase family 1B member 1)
- SUSD5 (sushi domain containing 5)
- TAF1 (TATA-box binding protein associated factor 1)
- TANK (TRAF family member associated NFKB activator)
- TBX10 (T-box transcription factor 10)
- TFEC (transcription factor EC)
- TFF3 (trefoil factor 3)
- TFRC (transferrin receptor)
- THBS1 (thrombospondin 1)
- TIE1 (tyrosine kinase with immunoglobulin like and EGF like domains 1)
- TMEM35A (transmembrane protein 35A)
- TNFSF15 (TNF superfamily member 15)
- TNFSF18 (TNF superfamily member 18)
- TNS3 (tensin 3)
- TRIOBP (TRIO and F-actin binding protein)
- TWSG1 (twisted gastrulation BMP signaling modulator 1)
- TXNRD2 (thioredoxin reductase 2)
- WDFY3 (WD repeat and FYVE domain containing 3)
- ZNF467 (zinc finger protein 467)
